NF-kappaB complex
Bos taurus, Gene Ontology annotations

A protein complex that consists of a homo- or heterodimer of members of a family of structurally related proteins that contain a conserved N-terminal region called the Rel homology domain (RHD). In the nucleus, NF-kappaB complexes act as transcription factors. In unstimulated cells, NF-kappaB dimers are sequestered in the cytoplasm by IkappaB monomers; signals that induce NF-kappaB activity cause degradation of IkappaB, allowing NF-kappaB dimers to translocate to the nucleus and induce gene expression.

Identifier: GO:0071159
Parent terms: is a nuclear protein-containing complex
Child terms with annotated genes: NF-kappaB p50/p65 complex (2)
Aspect: cellular component
Evidence codes: IEA electronic annotation

Genes annotated directly (1):
- RELA (RELA proto-oncogene, NF-kB subunit): part of, IEA

Further genes annotated to more specific terms (1):
NFKB1
